Organism: Homo sapiens
Source: Harmonizome dataset HPO Gene-Disease Associations
Set type: phenotype
Association: gene-phenotype associations by mapping disease genes to disease phenotypes
Measurement: association by data aggregation

Genes (58):
- ABCC9 (ATP binding cassette subfamily C member 9)
- ACVR1 (activin A receptor type 1)
- ADAMTSL2 (ADAMTS like 2)
- ATP7A (ATPase copper transporting alpha)
- ATRX (ATRX chromatin remodeler)
- B3GALT6 (beta-1,3-galactosyltransferase 6)
- B4GALT7 (beta-1,4-galactosyltransferase 7)
- BMPR1B (bone morphogenetic protein receptor type 1B)
- CANT1 (calcium activated nucleotidase 1)
- CCN6 (cellular communication network factor 6)
- CHST3 (carbohydrate sulfotransferase 3)
- COL10A1 (collagen type X alpha 1 chain)
- COL11A1 (collagen type XI alpha 1 chain)
- COL2A1 (collagen type II alpha 1 chain)
- COMP (cartilage oligomeric matrix protein)
- CRTAP (cartilage associated protein)
- CTC1 (CST telomere replication complex component 1)
- EIF2AK3 (eukaryotic translation initiation factor 2 alpha kinase 3)
- ERCC6 (ERCC excision repair 6, chromatin remodeling factor)
- EXT1 (exostosin glycosyltransferase 1)
- EXT2 (exostosin glycosyltransferase 2)
- EZH2 (enhancer of zeste 2 polycomb repressive complex 2 subunit)
- FGFR3 (fibroblast growth factor receptor 3)
- FKBP10 (FKBP prolyl isomerase 10)
- FLNA (filamin A)
- FUCA1 (alpha-L-fucosidase 1)
- GALNS (galactosamine (N-acetyl)-6-sulfatase)
- GLB1 (galactosidase beta 1)
- HSPG2 (heparan sulfate proteoglycan 2)
- IDUA (alpha-L-iduronidase)
- IFT140 (intraflagellar transport 140)
- IHH (Indian hedgehog signaling molecule)
- KIF22 (kinesin family member 22)
- MATN3 (matrilin 3)
- MEGF8 (multiple EGF like domains 8)
- MGAT2 (alpha-1,6-mannosyl-glycoprotein 2-beta-N-acetylglucosaminyltransferase)
- MMP13 (matrix metallopeptidase 13)
- MMP9 (matrix metallopeptidase 9)
- ORC6 (origin recognition complex subunit 6)
- PCNT (pericentrin)
- PCYT1A (phosphate cytidylyltransferase 1A, choline)
- POC1A (POC1 centriolar protein A)
- PRG4 (proteoglycan 4)
- RAB23 (RAB23, member RAS oncogene family)
- RAB33B (RAB33B, member RAS oncogene family)
- RBM8A (RNA binding motif protein 8A)
- RPS6KA3 (ribosomal protein S6 kinase A3)
- RUNX2 (RUNX family transcription factor 2)
- SBDS (SBDS ribosome maturation factor)
- SERPINF1 (serpin family F member 1)
- SHOX (SHOX homeobox)
- SIL1 (SIL1 nucleotide exchange factor)
- SLC39A13 (solute carrier family 39 member 13)
- TCIRG1 (T cell immune regulator 1, ATPase H+ transporting V0 subunit a3)
- TGFB3 (transforming growth factor beta 3)
- TRAPPC2 (trafficking protein particle complex subunit 2)
- TRPV4 (transient receptor potential cation channel subfamily V member 4)
- XYLT1 (xylosyltransferase 1)

Set: abnormality of the femoral neck
An abnormality of the femoral neck (which is the process of bone, connecting the femoral head with the femoral shaft). (Human Phenotype Ontology, HP_0003367)
Link: http://compbio.charite.de/hpoweb/showterm?id=HP:0003367
